RETINAL DYSTROPHY AND IRIS COLOBOMA WITH OR WITHOUT CONGENITAL CATARACT
Homo sapiens, Rat Genome Database disease ontology annotations

Identifier: DOID:9001283
Synonyms: RDICC; RETINAL DYSTROPHY AND IRIS COLOBOMA WITH OR WITHOUT CATARACT
Parent terms: is a coloboma; is a cataract; is a fundus dystrophy
Evidence codes: IAGP association of genotype and phenotype

Genes annotated directly (1):
- MIR204 (microRNA 204): IAGP from OMIM
